Organism: Homo sapiens
Source: Harmonizome dataset Pathway Commons Protein-Protein Interactions
Set type: interacting protein
Association: protein-protein associations from low-throughput or high-throughput protein-protein interaction data
Measurement: association by data aggregation

Genes (49):
- PIN1 (peptidylprolyl cis/trans isomerase, NIMA-interacting 1)
- RARG (retinoic acid receptor gamma)
- TYRO3 (TYRO3 protein tyrosine kinase)
- EFEMP1 (EGF-like fibulin extracellular matrix protein 1)
- TCEA2 (transcription elongation factor A2)
- NFKB2 (nuclear factor kappa B subunit 2)
- TNFAIP3 (TNF alpha induced protein 3)
- NFKB1 (nuclear factor kappa B subunit 1)
- RARA (retinoic acid receptor alpha)
- OPTN (optineurin)
- RABAC1 (Rab acceptor 1)
- TTF2 (transcription termination factor 2)
- RNF11 (ring finger protein 11)
- NFKBIE (NFKB inhibitor epsilon)
- PIK3R1 (phosphoinositide-3-kinase regulatory subunit 1)
- TNF (tumor necrosis factor)
- MYD88 (MYD88 innate immune signal transduction adaptor)
- GIT2 (GIT ArfGAP 2)
- MAPK1 (mitogen-activated protein kinase 1)
- MAPK10 (mitogen-activated protein kinase 10)
- FUS (FUS DNA/RNA binding protein)
- SELPLG (selectin P ligand)
- NME7 (NME/NM23 family member 7)
- UBC (ubiquitin C)
- NFKBIA (NFKB inhibitor alpha)
- IKBKE (inhibitor of nuclear factor kappa B kinase subunit epsilon)
- TRAF3 (TNF receptor associated factor 3)
- TAX1BP1 (Tax1 binding protein 1)
- CCNG1 (cyclin G1)
- RELA (RELA proto-oncogene, NF-kB subunit)
- CDIP1 (cell death inducing p53 target 1)
- IKBKG (inhibitor of nuclear factor kappa B kinase regulatory subunit gamma)
- SUMO2 (small ubiquitin like modifier 2)
- COPB2 (coat protein complex I subunit beta 2)
- S100B (S100 calcium binding protein B)
- PIK3CD (phosphatidylinositol-4,5-bisphosphate 3-kinase catalytic subunit delta)
- RBFOX1 (RNA binding fox-1 homolog 1)
- SPAG9 (sperm associated antigen 9)
- CHUK (component of inhibitor of nuclear factor kappa B kinase complex)
- RPL5 (ribosomal protein L5)
- TNIP2 (TNFAIP3 interacting protein 2)
- REL (REL proto-oncogene, NF-kB subunit)
- MCM10 (minichromosome maintenance 10 replication initiation factor)
- ADH6 (alcohol dehydrogenase 6 (class V))
- GTF2H1 (general transcription factor IIH subunit 1)
- MAGEB18 (MAGE family member B18)
- TBK1 (TANK binding kinase 1)
- CDKN1A (cyclin dependent kinase inhibitor 1A)
- ABHD17A (abhydrolase domain containing 17A, depalmitoylase)

Gene list: TNIP1
TNFAIP3 interacting protein 1. This gene encodes an A20-binding protein which plays a role in autoimmunity and tissue homeostasis through the regulation of nuclear factor kappa-B activation. Mutations in this gene have been associated with psoriatic arthritis, rheumatoid arthritis, and systemic lupus erythematosus. Multiple transcript variants encoding different isoforms have been found for this gene. [provided by RefSeq, Nov 2011] (NCBI Entrez Gene Database, 10318)
Link: http://www.ncbi.nlm.nih.gov/gene/10318
